Organism: Drosophila melanogaster
Source: FlyBase phenotype annotations (phenotypic class, or the anatomical structure affected)

Genes whose perturbation gives this phenotype (2):
- ctp (cut up): ctp<e73> PMID:10208745; ctp<e55> PMID:8898210; ctp<e73> PMID:8898210
- DCTN1-p150 (Dynactin 1, p150 subunit): DCTN1-p150<Gl-1> PMID:10208745

Phenotype: prothoracic femoral chordotonal organ
Chordotonal organ of the adult prothoracic femur. There are three chordotonal organs, located in the ventral chamber near the longitudinal septum. There is one large group, on the ventro-medial side, and two smaller ones in the center of the femur. The three groups contain in total 76 scolopidia (Kuan et al., 2020).
Identifier: FBbt:00004271
Parent terms: is a adult chordotonal organ of prothoracic segment; is a femoral chordotonal organ; part of prothoracic femur
